Organism: Danio rerio
Source: Gene Ontology annotations
Aspect: biological process
Evidence codes: ISS sequence or structural similarity

Genes annotated directly (1):
- ephb3a (eph receptor B3a): involved in, ISS

GO term: dendritic spine morphogenesis
The process in which the anatomical structures of a dendritic spine are generated and organized. A dendritic spine is a protrusion from a dendrite and a specialized subcellular compartment involved in synaptic transmission.
Identifier: GO:0060997
Parent terms: is a neuron projection development; is a neuron projection morphogenesis; is a dendritic spine organization; part of dendrite morphogenesis; part of dendritic spine development
